Organism: Xenopus tropicalis
Source: Alliance of Genome Resources disease annotations
Evidence codes: IEA electronic annotation

Associated genes (1):
- acads: implicated via orthology, IEA based on ACADS (Hsa), Acads (Mmu)

Disease: short chain acyl-CoA dehydrogenase deficiency
A lipid metabolism disorder that is characterized by deficiency of the enzyme short chain acyl-CoA dehydrogenase that results in the inability to convert short chain fatty acids.
Identifier: DOID:0080154
Synonyms: ACADSD; ACADS deficiency; Acyl-Coa dehydrogenase, short-chain, deficiency of; Deficiency of Butyryl-Coa Dehydrogenase; Lipid-Storage Myopathy Secondary to Short-Chain Acyl-Coa Dehydrogenase Deficiency; SCADD
Parent terms: is a lipid metabolism disorder
